# innate immune response in mucosa

Organism: Macaca mulatta
Source: Gene Ontology annotations
Aspect: biological process
Evidence codes: IBA biological aspect of ancestor; IEA electronic annotation; ISS sequence or structural similarity

Any process of the innate immune response that takes place in the mucosal tissues.

Genes annotated directly (1):
- SFTPD (surfactant protein D): involved in, ISS

Genes annotated directly: involved in, IBA (10):
- LOC100425237 (eosinophil cationic protein)
- H2BC17 (H2B clustered histone 17)
- RNASE3 (ribonuclease, RNase A family, 3)
- H2BC14 (H2B clustered histone 14)
- LOC714001 (histone H2B type 1-K)
- H2BC5 (H2B clustered histone 5)
- H2BC9 (H2B clustered histone 9)
- H2BC18 (H2B clustered histone 18)
- H2BC26 (H2B clustered histone 26)
- H2BC15 (H2B clustered histone 15)

Genes annotated directly: involved in, IBA; IEA (5):
- H2BC12 (H2B clustered histone 12)
- BPIFB1 (BPI fold containing family B member 1)
- DEFB1 (defensin beta 1)
- H2BC10 (H2B clustered histone 10)
- H2BC11 (H2B clustered histone 11)

Genes annotated directly: involved in, IEA (7):
LOC107000809, FAU, LTF, APOA4, CAMP, PLA2G1B, F6Z8S4

Identifier: GO:0002227
Parent terms: is a mucosal immune response; is a innate immune response
